# congenital hydrocephalus 3

Organism: Drosophila melanogaster
Source: Alliance of Genome Resources disease annotations
Evidence codes: IEA electronic annotation

A congenital hydrocephalus that has material basis in homozygous mutation in the WDR81 gene on chromosome 17p13.

Associated genes (1):
- Wdr81 (WD repeat domain 81): implicated via orthology, IEA based on WDR81 (Hsa)

Identifier: DOID:0070684
Synonyms: Congenital Hydrocephalus 3, with Brain Anomalies; HYC3; HYDROCEPHALUS, NONSYNDROMIC, AUTOSOMAL RECESSIVE 3
Parent terms: is a autosomal recessive disease; is a congenital hydrocephalus
